nucleoplasm
Drosophila melanogaster, FlyBase phenotype annotations (phenotypic class, or the anatomical structure affected)

Genes whose perturbation gives this phenotype (1):
- PIG-B (Phosphatidylinositol glycan anchor biosynthesis class B): PIG-B<13> (larval stage) PMID:38261271
